# DNA clamp loader activity

Organism: Drosophila melanogaster
Source: Gene Ontology annotations
Aspect: molecular function
Evidence codes: IBA biological aspect of ancestor; IDA direct assay; IEA electronic annotation; ISS sequence or structural similarity; NAS non-traceable author statement

Facilitating the opening of the ring structure of the PCNA complex, or any of the related sliding clamp complexes, and their closing around the DNA duplex, driven by ATP hydrolysis.

Genes annotated directly (7):
- cutlet (cutlet): contributes to, ISS
- CG8142 (uncharacterized protein): contributes to, IBA
- RfC38 (Replication factor C 38kD subunit): contributes to, ISS; IBA
- RfC4 (Replication factor C subunit 4): contributes to, ISS; IBA
- Gnf1 (Germ line transcription factor 1): enables, IEA
- Rad17 (Rad17): contributes to, ISS
- RfC3 (Replication factor C subunit 3): contributes to, ISS; IBA

Complexes and other annotated entities (2):
- DNA replication factor C complex, elg1 variant: enables, NAS PMID:24204884
- Enok histone acetyltransferase complex: enables, IDA PMID:27198229

Identifier: GO:0003689
Synonyms: DNA clamp loading ATPase activity
Parent terms: is a ATP-dependent activity, acting on DNA
